Disease: Schnyder corneal dystrophy
Species: Homo sapiens
Database: Rat Genome Database disease ontology annotations
Description: A stromal dystrophy that is characterized by abnormal deposition of cholesterol and phospholipids in the cornea and that has material basis in heterozygous mutation in the UBAID1 gene on chromosome 1p36.
Identifier: DOID:0060456
Synonyms: corneal dystrophy crystalline of Schnyder; crystalline stromal dystrophy; hereditary crystalline stromal dystrophy of Schnyder; SCCD; Schnyder crystalline corneal dystrophy
Parent terms: is a autosomal dominant disease; is a stromal dystrophy
Evidence codes: EXP inferred from experiment; IAGP association of genotype and phenotype; ISS sequence or structural similarity

Genes annotated directly (1):
- UBIAD1 (UbiA prenyltransferase domain containing 1): EXP from CTD; IAGP from ClinVar; IAGP from OMIM; 8 more
